# negative regulation of cell differentiation

Organism: Mus musculus
Source: Gene Ontology annotations
Aspect: biological process
Further genes annotated only to more specific terms: 679
Evidence codes: IDA direct assay; IEA electronic annotation; IGI genetic interaction; IMP mutant phenotype; ISO sequence orthology; ISS sequence or structural similarity; NAS non-traceable author statement

Any process that stops, prevents, or reduces the frequency, rate or extent of cell differentiation.

Genes annotated directly (59):
- Actb (actin, beta): involved in, NAS PMID:30510198
- Actl6a (actin-like 6A): involved in, NAS PMID:30510198
- Actl6b (actin-like 6B): involved in, NAS PMID:30510198
- Anp32b (acidic nuclear phosphoprotein 32 family member B): involved in, ISO
- Bcl6 (B cell leukemia/lymphoma 6): acts upstream of or within, IMP (negatively regulates cell differentiation) PMID:15240705
- Bcl7a (B cell CLL/lymphoma 7A): involved in, NAS PMID:30510198
- Bcl7b (B cell CLL/lymphoma 7B): involved in, NAS PMID:30510198
- Bcl7c (B cell CLL/lymphoma 7C): involved in, NAS PMID:30510198
- Bicra (BRD4 interacting chromatin remodeling complex associated protein): involved in, NAS PMID:30510198
- Bicral (BRD4 interacting chromatin remodeling complex associated protein like): involved in, NAS PMID:30510198
- Brd9 (bromodomain containing 9): involved in, NAS PMID:30510198
- Casz1 (castor zinc finger 1): acts upstream of or within, IMP (negatively regulates cell differentiation) PMID:25654255
- Cit (citron): involved in, IDA PMID:17488780
- Ctnnb1 (catenin beta 1): acts upstream of or within, IMP (negatively regulates cell differentiation) PMID:15866163; IMP (occurs in latero-nasal process; negatively regulates cell differentiation) PMID:16102745
- Dll1 (delta like canonical Notch ligand 1): acts upstream of or within, IMP (occurs in pancreas) PMID:10476967; IMP (occurs in organ of Corti; negatively regulates cell differentiation) PMID:16495313 | involved in, IMP PMID:21238454
- Dsp (desmoplakin): involved in, IEA; ISO
- Elf5 (E74-like factor 5): acts upstream of or within, IMP (negatively regulates cell differentiation) PMID:24859262
- Fgf10 (fibroblast growth factor 10): acts upstream of or within, IDA (negatively regulates cell differentiation) PMID:14604677
- Fgfr3 (fibroblast growth factor receptor 3): acts upstream of or within, IMP (occurs in organ of Corti; negatively regulates cell differentiation) PMID:17117437
- Fst (follistatin): acts upstream of or within, IGI with Bmp4 (occurs in lower jaw incisor epithelium; negatively regulates cell differentiation) PMID:15525533; IMP (occurs in lower jaw incisor epithelium; negatively regulates cell differentiation) PMID:15525533
- Gdf11 (growth differentiation factor 11): acts upstream of or within, IDA (occurs in retina; negatively regulates cell differentiation) PMID:15976303
- Gli3 (GLI-Kruppel family member GLI3): acts upstream of or within, IGI with Ihh (occurs in forelimb; negatively regulates cell differentiation) PMID:16284117
- Hes1 (hes family bHLH transcription factor 1): acts upstream of or within, IMP (occurs in lung; negatively regulates cell differentiation) PMID:10952889; IMP (occurs in future neurohypophysis) PMID:17426285
- Hopx (HOP homeobox): acts upstream of or within, ISO
- Iapp (islet amyloid polypeptide): acts upstream of or within, IGI with Mapk1 (occurs in spleen; negatively regulates cell differentiation) PMID:14970190; IGI with Mapk1 (occurs in bone marrow; negatively regulates cell differentiation) PMID:14970190; IMP (occurs in spleen; negatively regulates cell differentiation) PMID:14970190; IMP (occurs in bone marrow; negatively regulates cell differentiation) PMID:14970190
- Ihh (Indian hedgehog): acts upstream of or within, IMP (occurs in forelimb; negatively regulates cell differentiation) PMID:16284117
- Itgb1 (integrin beta 1 (fibronectin receptor beta)): acts upstream of or within, IMP (occurs in cerebellum external granule cell layer; negatively regulates cell differentiation) PMID:15056720
- Jag1 (jagged 1): acts upstream of or within, IMP (occurs in lung; negatively regulates cell differentiation) PMID:15064243 | involved in, ISO; IEA
- Kras (Kras proto-oncogene, GTPase): acts upstream of or within, IDA (occurs in epithelial cell of lung; negatively regulates cell differentiation) PMID:24058167
- Mapk1 (mitogen-activated protein kinase 1): acts upstream of or within, IGI with Iapp PMID:14970190
- Mir448 (microRNA 448): acts upstream of or within, IDA PMID:20719859 | involved in, IEA
- Nanog (Nanog homeobox): acts upstream of or within, IDA (negatively regulates cell differentiation) PMID:17940068
- Nodal (nodal growth differentiation factor): acts upstream of or within, IDA (negatively regulates cell differentiation) PMID:11456449
- Notch1 (notch 1): acts upstream of or within, IMP (occurs in lung; negatively regulates cell differentiation) PMID:15064243
- Notch3 (notch 3): acts upstream of or within, IMP (occurs in lung; negatively regulates cell differentiation) PMID:15064243
- P2ry12 (purinergic receptor P2Y, G-protein coupled 12): involved in, ISO
- Pou4f2 (POU domain, class 4, transcription factor 2): involved in, IMP PMID:21875655
- Pou5f1 (POU domain, class 5, transcription factor 1): acts upstream of or within, IGI with Eomes (negatively regulates cell differentiation) PMID:16325584
- Prmt5 (protein arginine N-methyltransferase 5): involved in, ISO
- Rara (retinoic acid receptor, alpha): acts upstream of or within, IMP PMID:10684250 | involved in, IEA
- Rarg (retinoic acid receptor, gamma): acts upstream of or within, IMP PMID:10684250 | involved in, IEA
- Rbpj (recombination signal binding protein for immunoglobulin kappa J region): acts upstream of or within, IMP (occurs in pancreas) PMID:10476967; IMP (occurs in adenohypophysis pars intermedia; negatively regulates cell differentiation) PMID:17015435
- Shh (sonic hedgehog signaling molecule): acts upstream of or within, IDA (occurs in gut; negatively regulates cell differentiation) PMID:15337776; IMP (occurs in neural retinal epithelium; negatively regulates cell differentiation) PMID:16236765
- Sinhcaf (SIN3-HDAC complex associated factor): involved in, IMP PMID:28554894
- Six2 (sine oculis-related homeobox 2): acts upstream of or within, IMP (occurs in metanephric mesenchyme; negatively regulates cell differentiation) PMID:17036046
- Skil (SKI-like proto-oncogene): acts upstream of or within, IDA (negatively regulates cell differentiation) PMID:17215516
- Smarca2 (SWI/SNF related BAF chromatin remodeling complex subunit ATPase 2): involved in, NAS PMID:30510198
- Smarca4 (SWI/SNF related, matrix associated, actin dependent regulator of chromatin, subfamily a, member 4): involved in, NAS PMID:30510198
- Smarcc1 (SWI/SNF related BAF chromatin remodeling complex subunit C1): involved in, NAS PMID:30510198
- Smarcd1 (SWI/SNF related BAF chromatin remodeling complex subunit D1): involved in, NAS PMID:30510198
- Sox2 (SRY (sex determining region Y)-box 2): acts upstream of or within, IMP (negatively regulates cell differentiation) PMID:17507372
- Ss18 (SS18, subunit of BAF chromatin remodeling complex): involved in, NAS PMID:30510198
- Suz12 (SUZ12 polycomb repressive complex 2 subunit): involved in, IEA; ISO
- Tbx1 (T-box 1): acts upstream of or within, IMP (occurs in heart) PMID:19745164
- Tent5c (terminal nucleotidyltransferase 5C): involved in, ISS; IEA; ISO
- Tunar (Tcl1 upstream neural differentiation associated RNA): acts upstream of or within, IMP PMID:24530304
- Twist1 (twist basic helix-loop-helix transcription factor 1): involved in, IDA PMID:9520323
- Wnt1 (WNT family member 1): involved in, IMP (occurs in sclerotome) PMID:9473323
- Wnt4 (WNT family member 4): acts upstream of or within, IMP (occurs in gonad; negatively regulates cell differentiation) PMID:15581876

Genes annotated directly: involved in, IEA (61):
- Pramel26 (PRAME like 26)
- Pramel27 (PRAME like 27)
- Ovol2 (ovo like zinc finger 2)
- Pramel42 (PRAME like 42)
- Pramel12 (PRAME like 12)
- Pramel11 (PRAME like 11)
- Pramel1 (PRAME like 1)
- Pramel29 (PRAME like 29)
- Dlk1 (delta like non-canonical Notch ligand 1)
- Pramel30 (PRAME like 30)
- Pramel31 (PRAME like 31)
- Pramel45 (PRAME like 45)
- Pramel46 (PRAME like 46)
- Pramel34 (PRAME like 34)
- Nog (noggin)
- Pramel23 (PRAME like 23)
- Pramel44 (PRAME like 44)
- Tgfb1 (transforming growth factor, beta 1)
- Zfp35 (zinc finger protein 35)
- Pramel33 (PRAME like 33)
- Pramel41 (PRAME like 41)
- Ovol3 (ovo like zinc finger 3)
- Oog3 (oogenesin 3)
- Wwtr1 (WW domain containing transcription regulator 1)
- Pramel25 (PRAME like 25)
- Pramel28 (PRAME like 28)
- Pramel21 (PRAME like 21)
- Zfp932 (zinc finger protein 932)
- Pramel5 (PRAME like 5)
- Pramel16 (PRAME like 16)
- Id3 (inhibitor of DNA binding 3)
- Shoc2 (Shoc2, leucine rich repeat scaffold protein)
- Pramel18 (PRAME like 18)
- Oog4 (oogenesin 4)
- Rarb (retinoic acid receptor, beta)
- Pramel20 (PRAME like 20)
- Pramel32 (PRAME like 32)
- Pramel15 (PRAME like 15)
- Tgfbr1 (transforming growth factor, beta receptor I)
- Yap1 (yes-associated protein 1)
- Oog2 (oogenesin 2)
- Pramel24 (PRAME like 24)
- Pramel7 (PRAME like 7)
- Gm16367 (predicted gene 16367)
- Pramel40 (PRAME like 40)
- Pramel38 (PRAME like 38)
- Pramel53 (PRAME like 53)
- Pramel48 (PRAME like 48)
- Pramel51 (PRAME like 51)
- Id1 (inhibitor of DNA binding 1, HLH protein)
- Pramel19 (PRAME like 19)
- Oog1 (oogenesin 1)
- Pramel47 (PRAME like 47)
- Pramel6 (PRAME like 6)
- Pramel43 (PRAME like 43)
- Pramel14 (PRAME like 14)
- Pramel13 (PRAME like 13)
- Pramel22 (PRAME like 22)
- Pramel17 (PRAME like 17)
- Pramel35 (PRAME like 35)
- Sostdc1 (sclerostin domain containing 1)

Complexes and other annotated entities (8):
- GBAF (SWI/SNF) ATP-dependent chromatin remodeling complex, ACTL6B-BICRA-SMARCA4 variant: involved in, NAS PMID:30510198
- GBAF (SWI/SNF) ATP-dependent chromatin remodeling complex, ACTL6A-BICRAL-SMARCA4 variant: involved in, NAS PMID:30510198
- GBAF (SWI/SNF) ATP-dependent chromatin remodeling complex, ACTL6B-BICRA-SMARCA2 variant: involved in, NAS PMID:30510198
- GBAF (SWI/SNF) ATP-dependent chromatin remodeling complex, ACTL6A-BICRAL-SMARCA2 variant: involved in, NAS PMID:30510198
- GBAF (SWI/SNF) ATP-dependent chromatin remodeling complex, ACTL6A-BICRA-SMARCA2 variant: involved in, NAS PMID:30510198
- GBAF (SWI/SNF) ATP-dependent chromatin remodeling complex, ACTL6B-BICRAL-SMARCA4 variant: involved in, NAS PMID:30510198
- GBAF (SWI/SNF) ATP-dependent chromatin remodeling complex, ACTL6B-BICRAL-SMARCA2 variant: involved in, NAS PMID:30510198
- GBAF (SWI/SNF) ATP-dependent chromatin remodeling complex, ACTL6A-BICRA-SMARCA4 variant: involved in, NAS PMID:30510198

Identifier: GO:0045596
Synonyms: down regulation of cell differentiation; down-regulation of cell differentiation; downregulation of cell differentiation
Parent terms: is a regulation of cell differentiation; is a negative regulation of cellular process; is a negative regulation of developmental process
Regulates: negatively regulates cell differentiation
Child terms with annotated genes: negative regulation of cell fate commitment (19); negative regulation of epithelial to mesenchymal transition (43); negative regulation of cell development (307); negative regulation of macrophage derived foam cell differentiation (10); negative regulation of epithelial cell differentiation (58); negative regulation of chondrocyte differentiation (25); negative regulation of fat cell differentiation (64); negative regulation of myeloid cell differentiation (93); negative regulation of myoblast differentiation (34); negative regulation of neuron differentiation (91); negative regulation of osteoblast differentiation (76); maintenance of animal organ identity (5); negative regulation of muscle cell differentiation (71); negative regulation of cell differentiation involved in embryonic placenta development (1); negative regulation of hematopoietic progenitor cell differentiation (13); negative regulation of endodermal cell differentiation (4); negative regulation of myofibroblast differentiation (4); negative regulation of cardiocyte differentiation (12); negative regulation of mesodermal cell differentiation (3); negative regulation of stem cell differentiation (27); negative regulation of skeletal muscle cell differentiation (9); negative regulation of vasculogenesis (2)
